GO term: nuclear periphery
Species: Saccharomyces cerevisiae S288C
Database: Gene Ontology annotations
Description: The portion of the nuclear lumen proximal to the inner nuclear membrane.
Identifier: GO:0034399
Parent terms: is a cellular anatomical structure; part of nuclear lumen
Aspect: cellular component
Evidence codes: HDA high-throughput direct assay; IBA biological aspect of ancestor; IDA direct assay

Genes annotated directly (57):
- MOB1 (Mob1p): located in, HDA PMID:22842922
- POM34 (Pom34p): located in, HDA PMID:26928762
- GAS1 (1,3-beta-glucanosyltransferase GAS1): located in, IDA PMID:19541632
- HEH2 (Heh2p): is active in, IBA | located in, HDA PMID:26928762
- HMG2 (hydroxymethylglutaryl-CoA reductase (NADPH) HMG2): located in, HDA PMID:22842922
- APJ1 (Apj1p): located in, IDA PMID:25817432
- DUG2 (glutamine amidotransferase subunit DUG2): located in, IDA PMID:25817432
- YLR126C (putative amidotransferase): located in, IDA PMID:25817432
- SRP68 (signal recognition particle subunit SRP68): located in, HDA PMID:22842922
- DUS3 (tRNA dihydrouridine synthase DUS3): located in, IDA PMID:25817432
- MKT1 (Mkt1p): located in, IDA PMID:25817432
- NUR1 (Nur1p): located in, HDA PMID:14562095; HDA PMID:26928762
- EBP2 (Ebp2p): located in, IDA PMID:21822217
- SRC1 (Src1p): is active in, IBA | located in, HDA PMID:26928762
- CDC21 (thymidylate synthase): located in, IDA PMID:8132557
- CMR1 (Cmr1p): located in, IDA (existence overlaps DNA damage response) PMID:25817432
- DYN2 (dynein light chain): located in, HDA PMID:26928762
- MTR10 (mRNA transport regulator MTR10): is active in, HDA PMID:22842922 | located in, HDA PMID:22842922
- RRS1 (ribosome biogenesis protein RRS1): located in, IDA PMID:21822217
- PPH3 (phosphoprotein phosphatase PP4 catalytic subunit PPH3): located in, IDA PMID:25817432
- ASI3 (putative ubiquitin-protein ligase ASI3): located in, HDA PMID:26928762
- GLN1 (glutamate--ammonia ligase): located in, IDA PMID:25817432
- PRM3 (pheromone-regulated protein PRM3): located in, HDA PMID:26928762
- TUB1 (alpha-tubulin TUB1): located in, IDA PMID:25817432
- QCR6 (ubiquinol--cytochrome-c reductase subunit 6): located in, IDA PMID:25817432
- RPD3 (histone deacetylase RPD3): located in, IDA PMID:25817432
- ESC1 (Esc1p): located in, IDA PMID:12417731
- APC4 (anaphase promoting complex subunit 4): is active in, IBA | located in, IDA PMID:25817432
- CSA1 (Csa1p): located in, HDA PMID:22842922
- CDC20 (ubiquitin-protein transferase activating protein CDC20): located in, IDA PMID:25817432
- RRP17 (rRNA-processing protein RRP17): is active in, IDA PMID:20005841
- LST8 (TOR complex subunit LST8): located in, IDA PMID:25817432
- MDH2 (malate dehydrogenase MDH2): located in, IDA PMID:25817432
- HSP104 (chaperone ATPase HSP104): located in, IDA PMID:25817432
- PIR1 (beta-1,3-glucan linked protein): located in, IDA PMID:25817432
- ARP6 (Arp6p): located in, IDA PMID:25817432
- NSP1 (FG-nucleoporin NSP1): located in, HDA PMID:22842922
- NVJ1 (Nvj1p): located in, HDA PMID:26928762
- CDC27 (anaphase promoting complex subunit CDC27): located in, IDA PMID:25817432
- EMG1 (18S rRNA pseudouridine methyltransferase): located in, IDA PMID:25817432
- CDC40 (Cdc40p): located in, IDA PMID:25817432
- HOS2 (histone deacetylase HOS2): located in, IDA PMID:25817432
- HMG1 (hydroxymethylglutaryl-CoA reductase (NADPH) HMG1): located in, HDA PMID:22842922; HDA PMID:26928762
- POM152 (Pom152p): located in, HDA PMID:26928762
- ASI1 (putative ubiquitin-protein ligase ASI1): located in, HDA PMID:26928762
- LAC1 (sphingosine N-acyltransferase LAC1): located in, HDA PMID:26928762
- MPS3 (Mps3p): located in, IDA PMID:18039933; HDA PMID:26928762
- NMD5 (Nmd5p): located in, HDA PMID:22842922
- GTT3 (Gtt3p): located in, HDA PMID:26928762
- PAL2 (Pal2p): located in, IDA PMID:25817432
- NSG1 (Nsg1p): located in, HDA PMID:22842922
- OPI1 (transcriptional regulator OPI1): located in, HDA PMID:26928762
- MRC1 (chromatin-modulating protein MRC1): located in, IDA PMID:25817432
- RBD2 (putative rhomboid protease RBD2): located in, IDA PMID:25817432
- FIG4 (phosphatidylinositol-3,5-bisphosphate 5-phosphatase): located in, IDA PMID:25817432
- PPH22 (phosphoprotein phosphatase 2A catalytic subunit PPH22): located in, IDA PMID:25817432
- BTN2 (Btn2p): located in, IDA PMID:25817432
